GO term: low voltage-gated calcium channel activity
Species: Canis lupus familiaris
Database: Gene Ontology annotations
Description: Enables the transmembrane transfer of a calcium ion by a low voltage-gated channel. A low voltage-gated channel is a channel whose open state is dependent on low voltage across the membrane in which it is embedded.
Identifier: GO:0008332
Synonyms: low voltage gated calcium channel activity; low voltage-dependent calcium channel activity
Parent terms: is a voltage-gated calcium channel activity
Aspect: molecular function
Evidence codes: IBA biological aspect of ancestor; IEA electronic annotation

Genes annotated directly (3):
- CACNA1I (calcium voltage-gated channel subunit alpha1 I): enables, IBA
- CACNA1B (calcium voltage-gated channel subunit alpha1 B): enables, IBA
- CACNA1G (calcium voltage-gated channel subunit alpha1 G): enables, IEA
